Organism: Homo sapiens
Source: Harmonizome dataset DisGeNET Gene-Disease Associations
Set type: disease
Association: gene-disease associations curated from genetic association studies
Measurement: genetic association by data aggregation from genome-wide association and other genetic association studies

Genes (59):
ACE, ADRA1D, APOE, ARL13B, ATP2A2, ATP2A3, ATP2C1, ATXN2, BBS2, BBS5, BBS9, CANX, CCHCR1, CEP290, CLOCK, CNR1, CRY1, CXCL8, DNAH8, DSP, DYNC2H1, EPHA3, GSTK1, HPGDS, IGFALS,
IL2, IL6, KIAA0586, KRT1, KRT14, KRT16, LRRCC1, MBTPS2, OTP, PAH, PER3, PLA2G1B, POGLUT1, PTEN, PTGS2, PTH, PTH2, PTPN11, SAT1, SELENBP1, SHBG, SLCO6A1, SLURP1, SMOC1, SOD1,
TGM3, TGM5, THOC5, TMEM231, TMEM67, TRAPPC3, TRPC1, WDR19, WFS1

Set: Keratosis Follicularis
OMIM mapping confirmed by DO. [SN]. (Human Disease Ontology, DOID_2734)
Link: https://www.disgenet.org/browser/0/1/0/C0022595
